# Curly hair

Organism: Homo sapiens
Source: Human Phenotype Ontology gene annotations

Genes with this phenotype in their diseases (37):
- CERT1 (ceramide transporter 1): intellectual disability, autosomal dominant 34 (OMIM:616351, 1/3)
- GJA1 (gap junction protein alpha 1): Oculodentodigital dysplasia (ORPHA:2710, frequent)
- NRAS (NRAS proto-oncogene, GTPase): Noonan syndrome 6 (OMIM:613224, 5/11)
- CCDC47 (coiled-coil domain containing 47): trichohepatoneurodevelopmental syndrome (OMIM:618268)
- USP9X (ubiquitin specific peptidase 9 X-linked): X-linked female restricted facial dysmorphism-short stature-choanal atresia-intellectual disability (ORPHA:480880, occasional)
- JUP (junction plakoglobin): Naxos disease (OMIM:601214); Naxos disease (ORPHA:34217, frequent)
- RIPK4 (receptor interacting serine/threonine kinase 4): CHAND syndrome (ORPHA:1401, very frequent); Curly Hair-Ankyloblepharon-Nail Dysplasia Syndrome (OMIM:214350)
- SON (SON DNA and RNA binding protein): ZTTK syndrome (OMIM:617140, 1/1); ZTTK syndrome (ORPHA:500150, occasional)
- TCHH (trichohyalin): uncombable hair syndrome 3 (OMIM:617252, 1/1)
- SOS2 (SOS Ras/Rho guanine nucleotide exchange factor 2): Noonan syndrome 9 (OMIM:616559, 4/5)
- RAF1 (Raf-1 proto-oncogene, serine/threonine kinase): LEOPARD syndrome 2 (OMIM:611554); Noonan syndrome 5 (OMIM:611553, 6/23)
- KRAS (KRas proto-oncogene, GTPase): cardiofaciocutaneous syndrome 2 (OMIM:615278); cardiofaciocutaneous syndrome 1 (OMIM:115150, 14/20)
- SOS1 (SOS Ras/Rac guanine nucleotide exchange factor 1): Noonan syndrome 4 (OMIM:610733, 15/17)
- H4C5 (H4 clustered histone 5): Tessadori-Van Haaften neurodevelopmental syndrome 3 (OMIM:619950, 1/17)
- GAN (gigaxonin): giant axonal neuropathy 1 (OMIM:256850)
- CDK13 (cyclin dependent kinase 13): congenital heart defects, dysmorphic facial features, and intellectual developmental disorder (OMIM:617360, 1/7)
- MAP2K1 (mitogen-activated protein kinase kinase 1): cardiofaciocutaneous syndrome 3 (OMIM:615279, 3/3); cardiofaciocutaneous syndrome 1 (OMIM:115150, 14/20)
- SKIC3 (SKI3 subunit of superkiller complex): trichohepatoenteric syndrome 1 (OMIM:222470)
- MAP2K2 (mitogen-activated protein kinase kinase 2): cardiofaciocutaneous syndrome 1 (OMIM:115150, 14/20); cardiofaciocutaneous syndrome 4 (OMIM:615280, 14/14)
- PPP1CB (protein phosphatase 1 catalytic subunit beta): Noonan syndrome-like disorder with loose anagen hair 2 (OMIM:617506, 1/4)
- AFF4 (ALF transcription elongation factor 4): cognitive impairment - coarse facies - heart defects - obesity - pulmonary involvement - short stature - skeletal dysplasia syndrome (OMIM:616368, 1/3); Cognitive impairment-coarse facies-heart defects-obesity-pulmonary involvement-short stature-skeletal dysplasia syndrome (ORPHA:444077, occasional)
- HRAS (HRas proto-oncogene, GTPase): Woolly hair nevus (ORPHA:79414, very frequent); Costello syndrome (OMIM:218040)
- KRT25 (keratin 25): wooly hair, autosomal recessive 3 (OMIM:616760)
- SPRED2 (sprouty related EVH1 domain containing 2): Noonan syndrome 14 (OMIM:619745, 1/4)
- MTOR (mechanistic target of rapamycin kinase): Macrocephaly-intellectual disability-neurodevelopmental disorder-small thorax syndrome (ORPHA:457485, frequent); macrocephaly-intellectual disability-neurodevelopmental disorder-small thorax syndrome (OMIM:616638)
- HNRNPH2 (heterogeneous nuclear ribonucleoprotein H2): intellectual developmental disorder, X-linked, syndromic, Bain type (OMIM:300986, 1/6)
- RIT1 (Ras like without CAAX 1): Noonan syndrome 8 (OMIM:615355, 21/35)
- EFNB1 (ephrin B1): craniofrontonasal syndrome (OMIM:304110, 1/5)
- SHOC2 (SHOC2 leucine rich repeat scaffold protein): Noonan syndrome-like disorder with loose anagen hair 1 (OMIM:607721, 6/8)
- DPYSL5 (dihydropyrimidinase like 5): Ritscher-Schinzel syndrome 4 (OMIM:619435, 1/6)
- ST14 (ST14 transmembrane serine protease matriptase): autosomal recessive congenital ichthyosis 11 (OMIM:602400, 4/4)
- PTBP1 (polypyrimidine tract binding protein 1): STAD syndrome (OMIM:621495, 2/2)
- TMEM147 (transmembrane protein 147): neurodevelopmental disorder with facial dysmorphism, absent language, and pseudo-pelger-huet anomaly (OMIM:620075, 2/22)
- LZTR1 (leucine zipper like post translational regulator 1): Noonan syndrome 10 (OMIM:616564, 5/20); Noonan syndrome 2 (OMIM:605275, 8/21)
- YWHAZ (tyrosine 3-monooxygenase/tryptophan 5-monooxygenase activation protein zeta): Popov-Chang syndrome (OMIM:618428, 1/1)
- BRAF (B-Raf proto-oncogene, serine/threonine kinase): cardiofaciocutaneous syndrome 1 (OMIM:115150, 14/20); LEOPARD syndrome 3 (OMIM:613707, 2/2); Noonan syndrome 7 (OMIM:613706, 1/5)
- GNB2 (G protein subunit beta 2): neurodevelopmental disorder with hypotonia and dysmorphic facies (OMIM:619503, 2/12)

Genes in whose patients this phenotype was looked for and not seen (1):
- KRT1 (keratin 1): epidermolytic palmoplantar keratoderma 2 (OMIM:620411, 0/1)

Identifier: HP:0002212
Parent terms: is a Abnormality of hair texture
